Organism: Homo sapiens
Source: ChEA3 tissue library, skin
Content: genes co-expressed with the factor in samples of this tissue

Co-expressed genes (300):
FAM204A, RWDD3, TRA2A, PPP6C, PCMTD1, RAB1A, ZC2HC1A, HNRNPH1, ZFAND6, PDCD4, PHYHIPL, MBIP, CTD-2290C23.1, GATM, CARNMT1, CCDC152, RP11-569G9.7, H3-3B, CLDN8, PPP1R2, SPAG16, KMT2E, CH507-9B2.9, RPL23, CLINT1,
ZNF273, RAB21, CDC37L1, ZRANB2, CLDN16, CNTD1, GHITM, CDC42SE2, USP6, MAT2B, RNASE4, NACA4P, NDUFA5, MEAF6, NPY1R, MAP4K5, UBE2B, IKZF5, CA13, RAB14, ETFBKMT, TMPRSS11GP, ALG13, GABARAPL2, EEF1AKMT2,
ZNF677, CTD-2287O16.1, FBXW7, ID4, ATP6V1A, ARGLU1, OTUD1, ZBTB6, HIPK1, ZDHHC20P1, NEIL2, BTC, IMPACT, CBR4, C1orf56, SIAH1, LMBRD1, RP11-35D5.4, STXBP3, PPP4R3A, ARHGAP12, RFFL, CD9, TRAPPC6B, CLPX,
TRIT1, RPL23AP70, ANKRD46, MYLK4, MRFAP1L1, FBXO3, TTC32, PREPL, AADACL2, MAF, BCL11B, RAB6A, YTHDF2, MED4, CLCN3, LRRC75A, SRGAP2C, TMEM9B, TMX3, TSPAN13, RP1-278E11.3, TFAP2C, SHLD2P1, NAP1L2, CD1A,
EIF4E, SMNDC1, IER3IP1, VPS36, C2orf69, NACA3P, TMBIM4, RAB18, KLRF2, RMND5A, RERGL, FAM76B, CLEC2A, MMD, KIF21A, TNFRSF19, POLR2M, FDX1, GLTP, THAP5, FAM153A, HECA, GLCCI1, C11orf71, N4BP2L1,
VBP1, NPM1P41, P2RY1, CDX4, PGGT1B, LYRM1, FAM135A, CPEB2, L3MBTL4, CD1E, ARHGEF35, PCDHB4, MOB1B, NDFIP2, LRRC1, PANK1, TSNAX, PSMD5, RNF149, GNAI1, RAB3D, SPCS1, BSNDP2, WBP1LP8, OR7E28P,
WTAP, AXIN2, RCOR3, TRMT13, RIOX2, GIPC2, HAL, ACADL, NPTN, IL33, P2RY14, ANGPTL5, OTUD7A, SH3BP2, SSPN, CCL15-CCL14, C1orf52, OARD1, TMEM168, YIPF6, AC025335.1, MYB, NAB1, BSNDP4, FAM153B,
PEX11B, PLEKHF2, PLEKHA1, EPS15, GCH1, MBNL2, PRRC1, REST, ZNF550, SLC22A5, ZNF548, SELENOT, UBE2D1, COA5, RAB40B, CEP44, ZBTB43, MKRN1, MPP7, NEBL, H3-3A, NADK2, ANKRD62P1, REEP1, NMNAT3,
XK, LRIT2, PCMTD2, LEPR, SSR1, YTHDC1, CPEB3, GJA1, COIL, TM2D1, FRA10AC1, C5orf15, GTF2IP1, TM2D3, WIF1, YPEL2, MTHFD2L, GSTA4, SMIM14, TUSC1, ZFP14, TNFRSF13C, ABI1, LSM14A, MBTD1,
PHF10, CNTNAP3B, CLDND1, SRRM1, AC005251.3, GLB1L3, RTN1, TAPT1, AP1AR, TUFT1, SS18L1, ARID4B, SLC49A4, C1orf210, TMEM106B, GAN, NFIA, TOB1, UNC5CL, ZBTB18, UBE2Q2P10, MOSPD2, ENDOU, RP4-635E18.9, CAPZA2,
EFNA5, UGCG, PAQR3, PPM1B, KLF5, MRPL42, FAM13C, SEPSECS, TMEM144, TBL1XR1, RWDD4, PRKAA1, MANSC1, VPS26A, ITM2A, CSNK1A1, SLC22A3, SLC19A2, USP32P1, RAB11A, HMGN3, ARL4A, SLITRK2, AFTPH, ACOT13,
IQANK1, PARD6B, BCAP29, NHLH2, ATF1, CTBS, PLAGL1, ZNF681, RP11-693N9.2, TIFA, RAB33B, GIMAP2, TSPAN8, CFAP68, SLC15A1, RALA, RUNDC3B, SNX16, ISOC1, EBF1, SHTN1, RAMAC, TPRG1, ITPRID2, GRIP1

Transcription factor: ZNF140 (zinc finger protein 140)
